Organism: Homo sapiens
Source: ChIP-Atlas target genes
Method: ChIP-seq peaks within 1 kb of the transcription start site, averaged over public experiments; at most 1,000 genes are listed

Genes ranked by mean peak score (1000):
TSC1, GFI1B, CLTC, GBA1, CTNNB1, MTF2, ZC3H6, ARHGEF12, LRP6, SPATC1L, BRWD1, KMT2D, ZKSCAN2, RCOR3, TOB2, PPP5D1P, CALM3, SLX1B, SLX1A, BOLA2B, BOLA2, BOLA2-SMG1P6, KPNB1, CCDC88A, SOD2,
SKIC2, NELFE, WTAP, SLC35E2A, KMT5B, CALM2, IST1, HSP90AB1, NOTCH2NLC, CFAP20, AJUBA, FOXJ3, PHIP, TCF3, TRIP12, FBXO36, IQCH, AAGAB, RBL1, RABEP1, ATXN2L, NOTCH2NLA, CCNL1, TRIM13, TMEM94,
PAFAH2, STX6, ZBTB2, NOTCH2NLB, USP34, NOTCH2, CLTCL1, FAM53C, CDC25C, SLC35E2B, MED15, GABPB1, MCM7, AP4M1, TUBA1C, ATF4, MEF2A, MTRNR2L8, TCF12, SRRM3, HEXIM2, UBB, SPRED1, DDX5, BCL2L2-PABPN1,
BCL2L2, CCNG2, TXNIP, ATAD2, TOP3B, PPP1CC, UBE2B, CDKL3, PPP2R5C, SESN2, RPN2, MROH8, ZNF335, LAMC1, GID8, DIDO1, AKIRIN1, UBC, RBSN, H2BC12, H2AC12, FZD1, PARK7, UBE2D3, CYP51A1,
CCNI, KCTD9, CDCA2, TRNP1, COPS7B, STX16, OGT, TM9SF1, GNB2, H2BC17, H2AC17, NUP214, LARP1, PAXBP1, STX18, CCNT2, H4C11, THUMPD2, VANGL2, MYO9B, HAUS8, USPL1, HMGB1, DDX19B, AARS1,
ST3GAL2, TK1, TENT2, POLR2J3, POR, TJP3, ATXN7L2, WASHC5, NSMCE2, ZFAND3, PTEN, KLLN, PCBP2, KMT2E, CENPN, TMEM186, PMM2, RWDD1, TEPSIN, NDUFAF8, MARCHF7, DNAJB2, ZNF76, RFX1, LYNX1-SLURP2,
LYNX1, EIF1, H4C12, MED23, SUZ12, GIPC1, CDC25B, ATF1, ABTB2, FANCD2, HNRNPUL1, HNRNPA3, ANK1, ABCC6, MOB3A, IZUMO4, WDR45B, COQ9, CIAPIN1, CWC25, CPPED1, NFAT5, H2BC11, H2AC11, C8orf58,
ULK4, GTF2H3, EIF2B1, RPS12, ZNF384, BAZ1B, RAB1A, MAT2A, WDPCP, MDH1, NF1, ZNF219, ATXN2, ELP5, CTDNEP1, SCAMP2, PAK1, ENDOV, H2AC19, H2AC18, RCOR1, RPL5, RGPD2, RGPD1, PKM,
MRPL20, RHBDD2, FUS, PCK2, NRL, AIF1L, KANSL3, PNN, H3C2, RTF2, KDM5B, PPIL2, H3C15, H3C14, HDDC2, KMT2A, KIAA0232, USP15, EXOC2, ASXL1, METTL9, TUT4, GPANK1, CSNK2B, C6orf136,
TBPL1, RPL38, GSPT1, KCTD2, IMPDH1, FBXW4, ATP5PD, R3HDM2, SSRP1, IPO4, TRIAP1, NFYC, PRPF38B, CNOT6, POLG, TMEM208, FBXL9P, PDLIM7, HNRNPF, HSPE1-MOB4, HSPE1, HSPD1, SNAP29, PI4KA, BRD3OS,
HERC1, EPC2, DSTYK, MYL12B, NUP62, IL4I1, ATF5, GTF2H2C_2, STMP1, CHMP4B, H1-4, MDM4, CALM1, SYNCRIP, PRPF40A, ARL6IP6, COTL1, EIF4A2, PSMF1, DGAT2, GTF2H2C, GPR108, WASL, TTI1, TP53INP2,
RPRD1B, DYNLT2, ERMARD, SNRPB2, YARS1, S100PBP, JMJD1C, ADNP, TGOLN2, TMEM242, MAPKAPK3, RIF1, EXD1, CHP1, KCTD7, RIN2, PDK2, LRCH4, FBXO24, ATR, EIF2D, ZNF341, SPNS1, UIMC1, GDI1,
GATAD2A, POGZ, RAD51AP2, PRKDC, MCM4, ENTREP3, NUTF2, CENPT, DCAF10, IDNK, SCAP, PEX3, ADAT2, SNAPC5, MSRB2, PNPLA6, FBXO33, EFTUD2, DNAAF19, TRAPPC9, MRPL40, HIRA, ACYP2, H3C4, H2BC7,
H2AC7, BAZ2A, UGP2, MORF4L1, PHF21A, DARS1, ALMS1, SP3, PAK2, NDST2, SLC12A4, HMX3, EIF5, NBPF1, ARFGEF2, MOB4, PCIF1, PIK3C2B, JPT1, ZCWPW1, ZBTB17, MEPCE, SENP1, PFKM, HUS1,
GTF2H2, EBAG9, TSN, ZNF518A, FBXW2, EIF1B, BMP2K, RBM34, MERTK, ZNF148, USP32, ATL2, AP1G1, SCARB1, ZNF408, ARHGAP1, HES3, SETD5, FASTKD4, SNRNP70, MTRNR2L2, RFXANK, BORCS8, PARD3, DIAPH1,
TTC4, TMEM222, RPLP2, KPNA2, ZNF710, YBEY, MCM3AP, ZC3H11A, PPP1R9B, CCDC137, CARS1, UBE2E3, SP2, MRPL58, TMED3, TMEM41A, ZBTB18, H2BC21, H2AC21, H2AC20, DDX39A, ANKRD17, HDAC1, DPP9, CDV3,
WIPI1, KNOP1, PIK3R3, PRICKLE4, LSR, FRS3, NTAN1, ZCCHC7, SRSF7, PANK2, UCKL1, TSC22D4, SLC24A1, NSMCE1, INTS14, STAT3, NAGPA, DNMT1, ATG101, RPLP0, REX1BD, WASHC2C, TRIB1, NR1H3, ADPGK,
ACP2, ZBTB4, SSBP2, POLR2A, ASH1L, SRSF1, AAR2, SAR1B, SRCAP, LOC730183, CRYM, CHMP3, PIP4K2B, PHF3, PAXIP1, GTF2H4, FAM110A, FAM8A1, UFD1, PRR14, CDC45, YY1AP1, WDR25, WARS1, DAP3,
C19orf48P, LTV1, PRKD3, KCTD5, KCNAB2, ETV4, ZNF133, LRRC59, MARCHF6, KAT6A, RAB36, FLCN, RBMXL1, KYAT3, ZSCAN20, URM1, MRPS23, PRDX1, PRDX2, JRK, EIF4G2, XPO1, NCDN, KIAA0319L, FBXO46,
SMIM15, RAB5A, LOC112694756, EFHB, WDR27, C6orf120, LRP1, ID2, ARID1A, PDXDC1, AGPAT1, NEDD8-MDP1, NEDD8, GMPR2, MRPL39, HEXIM1, NOL4L, NCBP2AS2, NCBP2, MBD6, C22orf39, COMMD1, CCT4, STRAP, HINT3,
CFAP410, STK35, HNRNPAB, STK4, NDE1, MARF1, CUL9, MRPS7, GGA3, WFDC3, HOMEZ, FAM222B, DNTTIP1, CUL7, ETS2, CMTR1, RNF103-CHMP3, RMND5A, RRM2, RPS16, RNASEH2C, LRPPRC, ZNF641, ZNF143, CASC3,
RAD21, POC1B-GALNT4, INTS10, TCP1, MRPL33, MIA2, LZTR1, FAM86B1, STRADA, SRSF6, GOSR2, PALB2, DCTN5, YWHAB, FAM76B, CEP57, NAA40, IQSEC3, SLC35B2, DDX23, GSDMD, NFE2L2, FANCI, NXF1, STYXL1,
HNRNPA0, NOL7, RPS20, ARL6IP1, ABCF2, USP3, LRRC61, ACTR3C, VPS16, PCED1A, MRPL18, POLR2J2, ZFYVE19, TRIM39, DNAJC17, ACTB, E2F6, VPS33A, MAML3, ROMO1, NFS1, AHCYL2, EEF1AKMT4-ECE2, EEF1AKMT4, ALG3,
PDE8A, CRB1, FOSL1, TDP2, ACOT13, RSAD1, GAN, SLC35H1, SHKBP1, EEF1A1, LUC7L2, WWOX, CHD8, WDR4, DOHH, H1-2, ENO1, FAM86B2, RNF6, SEC23A, POLR3E, PYCR2, PHKG2, POLR1B, PKNOX1,
UBE2L3, DDAH2, HBP1, CRKL, TRMT61B, SLC39A11, FAM149B1, ECD, TXNL1, EDEM2, DRAP1, C11orf68, ITGAV, SERTAD3, PPM1F, PPIL4, CDK5RAP3, PPIB, NRF1, ZNF740, SH2D6, EIF4A1, CSAD, UPF3A, SRSF2,
MFSD11, NBN, PTPN4, MAN2C1, DDX1, NEURL2, CTSA, UTP4, DERPC, CHTF8, ZNF687, MEMO1, DISP3, RPS26, YWHAG, MTCL2, FRAT1, KDM5A, CCDC77, POU2F2, HCRTR1, FAIM, ZFPL1, CDCA5, ZNF451,
NFKBID, HECTD1, ATXN1L, SLC39A3, CUL2, ZC3H4, C2orf42, TRNAU1AP, MYL6B, SSH2, MFN2, EFCAB5, DUSP28, BCAS3, ANKMY1, YTHDF2, SMIM13, VPS53, PSMD3, ALKBH3, TRPC4AP, DPY19L4, PPIA, FN1, TRIP4,
HNRNPD, TINF2, RNPS1, PFDN4, NUP153, MTCH1, NSFL1C, DNAJB12, NUP155, MIEN1, C1orf159, RIPOR3, SLC1A4, HERPUD1, TRMT6, MCM8, TRIB3, STRN3, BAG6, AP4S1, CST3, NUS1, THUMPD1, CTNNBL1, ZNF596,
HNRNPR, RUSF1, RITA1, MAPKAPK5, DDX54, MRPL53, AFF1, CHMP1B, PRTG, NFIC, SELENOW, DCLRE1B, AP4B1, SNX16, POFUT3, PARL, MRTO4, EMC1, KIF16B, POLR3F, DZANK1, CCAR2, ZNF668, ZNF646, TRA2B,
ZNF425, ZNF398, PSMA6, YRDC, GTF2IRD2B, CD2BP2, C1orf122, APH1A, XIAP, USE1, TAF6L, NDUFS7, SLX9, DRC8, ZNF746, PRDM10, ARAF, C1QL4, FAM156B, FAM156A, CSNK2A1, TFRC, RPS21, NOL10, KLHDC4,
DPP8, PICALM, H3-3B, UBE2D2, NUF2, NFE2L1, USF2, PSAP, TTBK2, SMARCD2, MTMR2, ISOC1, DUS2, DDX28, ATG7, SRSF10, EEF2KMT, CHMP4A, ZKSCAN1, NFATC2IP, MMAA, RPL35, PARPBP, NUP37, ARPC5L,
CSNK1D, CENPE, TMEM230, SMARCAL1, SDF2L1, IPO11, PRAME, MZF1, CALR3, C19orf44, HEXA, PGD, DOLPP1, SDE2, UBE3B, H2BC14, H2AC14, DDX59, REXO4, HDAC2, TAF1B, LANCL2, TUBG2, SIPA1L1, RAB5C,
PIGC, SLC7A6OS, PRMT7, ARPC3, SURF2, SURF1, SLBP, MRPS31, CLK4, AURKAIP1, ACTR3, ZSCAN12, TATDN3, PSMD7, NSL1, TIAL1, NUBP1, DNAJA1, APTX, UBFD1, NOL8, MANBAL, EARS2, CENPP, TMEM63B,
PIAS3, MRPL14, SKA2, PRR11, PGS1, VPS4B, PSMD11, NUDT3, TBC1D22A, RHBDD3, PPP1R11, PDPR, EWSR1, MANF, KIF22, WRNIP1, TRIM62, POLR2J, TVP23C, NPM1, DPY19L3, RNF168, SLC38A10, PRORP, PPP2R3C,
CLPX, RAB4B, LRRC37A3, FEM1B, SEC62, MPHOSPH10, MCEE, DNAJB1, SFXN5, CMTR2, UQCC2, PSMD12, AP1S1, VMA12, POLDIP2, FBH1, ANKRD16, TTC3, PIGP, RTEL1, DR1, CARHSP1, CDC50A, PELP1, DNMT3B,
ABI2, TMEM260, P4HA1, HAAO, UBE2A, TMEM9B, NDUFB2, DCP1A, ZBTB45, STARD7, CCZ1B, ATF7-NPFF, ATF7, DMAP1, PLIN3, MCL1, CCNDBP1, GCLC, CLINT1, BRWD3, ZNF343, RNF34, HNRNPA2B1, BAG2, SYT7,
SH3PXD2B, THAP7, KAT7, GHR, SEC11A, MRTFB, MAPRE3, SUPT3H, NME6, TRAPPC3, RPS3, HIC2, GOLPH3, COMT, BCL2L1, ARHGEF2, RPS10-NUDT3, RPS10, HSP90B1, SLC35A3, MDP1, MAD1L1, HSPA5, BRIX1, CLEC16A,
ZSCAN22, SYS1, SPACA9, AK8, MAP2K2, RAP2C, MATR3, RBM12, CPNE1, CALU, SNX33, RABGAP1, PROCA1, FCHSD2, SYT17, SNRPB, ZMPSTE24, H4C15, H4C14, ROR1, RSPH3, NCOA3, MRPL21, IGHMBP2, FBXO22,
TAOK1, SPON2, NDUFC2-KCTD14, NDUFC2, RCAN3, CACTIN, ACTR2, USP42, CHLSN, VWA7, TOP3A, SMCR8, CDC42BPA, SNX17, FGGY, EIF2B4, CNPY3, ZCWPW2, SLC39A6, AZI2, AK2, SPHK2, SCAF8, RPL18, ZNF787,
RPS23, ATP6AP1L, ACVR1, SPOP, MYLIP, BMS1, ATP6V0D1, STAM2, RTL10, NSD1, MRPS15, GNB1L, ARF3, TLK1, KIF15, KIAA1143, GDI2, ZNF436, ZNF142, ZBTB37, TMEM101, GGPS1, GATAD1, BCS1L, ARID4B

Factor: PCBP1 (poly(rC) binding protein 1)
